Leydig and myoid-like cell, Testis
Homo sapiens, CellMarker 2.0

Papers: The Dynamic Transcriptional Cell Atlas of Testis Development during Human Puberty. Cell stem cell 2020 (PMID 31928944)
Tissue: Testis
Condition: normal

Marker genes (1):
- IGF1 (insulin like growth factor 1): experiment (PMID 31928944)
